Cell type: CD8+ T cell, Undefined, Basal cell carcinoma
Species: Homo sapiens
Database: CellMarker 2.0
Cell Ontology: CL:0000625
Papers: Clonal replacement of tumor-specific T cells following PD-1 blockade. Nature medicine 2019 (PMID 31359002) | Investigating Mechanisms of Response or Resistance to Immune Checkpoint Inhibitors by Analyzing Cell-Cell Communications in Tumors Before and After Programmed Cell Death-1 (PD-1) Targeted Therapy: An Integrative Analysis Using Single-cell RNA and Bulk-RNA Sequencing Data. Oncoimmunology 2021 (PMID 33868792)
Tissue: Undefined
Condition: Basal cell carcinoma

Marker genes (2):
- CD8A (CD8 subunit alpha): experiment (PMID 31359002, 33868792)
- GZMA (granzyme A): experiment (PMID 31359002, 33868792)
